Gene list: positive regulation of cell migration (GO:0030335)
Species: Caenorhabditis elegans
Database: WormEnrichr library GO Biological Process AutoRIF
Set type: genes linked to the term through PubMed papers that mention both

Genes (9):
- blmp-1 (B lymphocyte-induced maturation protein 1 homolog)
- daf-12 (Nuclear hormone receptor HR3;Nuclear hormone receptor family member daf-12)
- dre-1 (F-box domain-containing protein;F-box protein dre-1)
- egl-17 (uncharacterized protein)
- lin-29 (C2H2-type domain-containing protein;Zinc finger transcription factor lin-29)
- sem-4 (Spalt-like protein sem-4)
- snet-1 (Protein snet-1)
- unc-5 (Netrin receptor unc-5)
- unc-53 (Adapter protein unc-53;Calponin-homology (CH) domain-containing protein)
